Organism: Homo sapiens
Source: Enrichr library lncHUB lncRNA Co-Expression
Set type: genes whose expression correlates most with the named gene across public RNA-seq samples
Resource: https://amp.pharm.mssm.edu/lnchub/

Genes (100):
AGAP5 USP34 BRWD1 TSSK4 TNRC6B CEP350 NBPF26 ZNF445 WDR27 NBPF19 SPDYE9 KMT2C INO80D ZBTB37 VPS13B ADAM20 ASH1L MYSM1 ZNF814 NOTCH2NLA HMBOX1 SPDYE21 ALMS1 CCDC14 ATXN7
RC3H1 GABPB2 POU5F2 ZNF236 ZNF81 RBM12B ZNF124 TAS2R3 BTBD18 SHPRH RBM15 C6orf163 BDP1 ZNF891 EBLN2 ZNF852 ZNF460 GARIN6 TYW5 ANKAR ZNF587B NPIPB5 ANKRD36B SPATA31G1 NKTR
ARID2 ZNF808 ZNF678 LRRC37A UBN2 ZNF546 C2orf92 CATSPER2 MDM4 LRRC37A2 SMG1 NBPF14 RPAP2 ARL17B ZBED6 SPDYE6 TARBP1 DNAH14 ANKRD61 GCNT7 SPDYE16 TET2 NBPF11 OGT SPDYE2B
USP17L7 ZNF26 ZNF417 NBPF10 ARL17A MGA ANKRD26 C5orf63 ANKRD36 PRRC2C SPDYE2 AGO3 ZNF586 ZNF451 ARID1B ZNF782 ZNF141 OR1L6 SPDYE5 ATAD2B CD160 TAS2R39 BIRC6 SPDYE1 OCLM

Gene set: SNAP47-AS1
